Transcription factor: Cebpg (CCAAT/enhancer binding protein gamma)
Species: Mus musculus
Database: DoRothEA
Confidence scale: A (highest, curated) to E (lowest, predicted from motifs or co-expression)

Confidence C, positive mode of regulation (45):
Edem1, Mical2, Brd4, Rock2, Nfib, Rp1, Phf3, Cryzl1, Creb5, Atp2a2, Rtn4, Lipc, Dst, Aig1, Sox6, Pik3r1, Nfil3, Fyn, Wdr64, Eps15, Slc9a1, Epas1, Cecr2, Trib3, Trib1,
Hk1, Clip1, Hdac9, Map4, Cyp19a1, Dpysl2, Mideas, Slc38a1, Grhl2, Ptp4a2, Tcf4, Chn2, Sftpd, Tbc1d31, Mthfd1l, Arhgap25, Fryl, Fggy, Vav3, Cpq
